POLR2AphosphoS5 PFSK-1 hg19
Homo sapiens, Enrichr library ENCODE TF ChIP-seq 2015

Set type: target genes near binding peaks of a transcription factor in ChIP experiments
Resource: http://genome.ucsc.edu/ENCODE/downloads.html

Genes (1426):
SETDB1, DHX36, NCBP3, CDC37L1, SLU7, SPC25, XRRA1, ZNF112, JMJD7-PLA2G4B, PLEKHM1P1, IRAK1BP1, LOC100505894, AVL9, OFD1, SCARB1, PSMD6, DNTTIP1, FPGT, THAP10, TOLLIP, KLHDC2, RNF8, IFI6, PSMD9, SEM1,
TMEM138, ANK2, MED25, ZNF224, C17orf75, ZSCAN30, ZNF519, GTF2F2, EIF3G, MIS18A, TTLL1, CCDC66, NUDT16, SAP30L-AS1, PLD2, ZNF486, TMEM70, PCDHB2, RAF1, ZNF234, EIF5B, SOD1, LUZP1, LOC727849, FUNDC1,
FAM43A, VPS11, NDUFA10, UBE2V2, EHD2, UBA6, COMMD1, RRN3, ANKRD13C-DT, THUMPD3, GALNT4, DGCR6L, ATOX1, MRPL37, TRMT6, USB1, SQLE, RGS5, TBC1D19, CENPK, HPS3, TUBB2A, PTK2B, H6PD, PUM3,
LDLRAD3, HDHD2, B2M, PNP, CENPL, MIR3615, IKBIP, TOPBP1, CD33, ARHGAP12, METAP2, EIF2B2, AP2B1, ZNF222, LOC100131347, ERCC5, ZWINT, ATIC, TRIM21, SRSF1, USP24, LTN1, TCTA, TXNDC9, SUPT4H1,
BBS2, ALG11, FIP1L1, LINC01547, P4HA2, LOC100507194, TERF2, SARS2, LRRC40, ZC3H7B, HEY2, VPS72, PPA1, TTC21B, SP100, UNC5D, EME1, POFUT3, PDK1, SOAT1, SLC30A5, RABGAP1L, ABHD5, PUDP, ZNF506,
FAM229B, LIG4, EPB41L2, TMED8, AP5S1, NRP2, APC, EIF1B, CTDSPL2, VCPKMT, OAS1, CD99P1, ECHS1, PYGB, DELE1, MOB3C, PIGH, OAZ2, COPG2, TMEM53, TRPM7, THSD1P1, HPRT1, TMEM107, SLC38A6,
AOPEP, TYW1B, NRBF2, CENPW, RARS2, ZNF329, NEDD1, ZNF511, EEF1AKMT2, FLJ33065, COPS7B, BRPF1, GOLGA2P10, ARL2BP, CAMK1, SMG8, NUP43, DDX19B, CES2, ZNF441, SNX13, FRMD8, POP1, PHETA1, ALG14,
ZBTB3, SPP1, RANBP3, USP53, PCGF5, HIC1, NDUFAF8, RHEBL1, NECAP2, LSM6, RPL23AP7, WDR59, TAB1, SLC35G1, SLC25A43, WASHC5, MIS18BP1, MED10, DTD2, ZNF212, PPP2CB, NDUFAF7, SMIM7, BCL2L2-PABPN1, DNAJC1,
OBSL1, UTP18, EIF2AK1, MRPS15, RTBDN, ZNF267, SBDS, ZNF256, UCHL1, CAPZA2, MIR3928, MED8, STIM2, ZBTB43, THYN1, DZIP1L, SIKE1, PTPDC1, ABCB7, RNPC3, SEC61A1, ESPL1, PRPF19, PFKL, DKC1,
SEMA6A, TET1, LLPH, APOBEC3F, RWDD3, PEX19, RPS6KA4, RAB4A, ASAH2B, CHMP2B, POLD3, TWIST2, FLJ30679, LGALS3BP, COL6A2, NDUFB10, UBA3, NDUFB4, PEDS1-UBE2V1, SUCLA2, THRAP3, HS1BP3, NEMP1, HCFC2, TRIM38,
METTL2B, ACBD4, SNX18, FCHSD1, SDAD1, SHLD1, FECH, EYA3, NSMCE2, BACE1, CCDC51, NIT2, SLC66A2, NPHP1, POMT1, WDR91, SMIM8, TAMALIN, ALDH4A1, HIGD1A, ITSN2, OSR2, FLJ36777, SNX3, SPESP1,
CLPX, TMEM14B, SIRT6, GLRX3, HBS1L, AKAP1, ZNF707, ATP1A1, RBIS, RNF20, SURF2, ZNF619, TMEM126A, ANXA11, ABHD18, DNASE2, GEMIN2, MRPS18A, ISG20, TSNAX-DISC1, BUB1B, SF3B5, HDAC1, UBE4A, SELENOT,
MAGED4, TOP3B, APPL2, POLR1E, HACD3, MTRF1L, MED1, C8orf82, SDHAP2, ANAPC16, FAM76A, RPPH1, PFDN1, SCO1, ARMCX4, RDH14, CEP72, OIP5, PABIR1, ZFP37, GDPD1, VANGL1, NELFA, DIPK2A, COG8,
GXYLT1, MRPS30, HELZ, TEX10, ZC3H12A, ZRANB2, ABHD17A, ZNF350, HDGFL2, NOC3L, PRR34, DISP3, CGRRF1, MTX3, GTF2H2B, CIAO2B, TSR2, LOC100144603, EPOP, TMEM59, LOC728407, TMX3, BCKDK, STXBP4, SDCBP,
ZFP82, RBM5, PMS2, CDKL3, SELENOK, PLCG1, ZNF625-ZNF20, CEP68, NAXD, ZNF503, ZNF197, TUT7, RFC5, VIRMA, DTWD1, ERI2, VPS33B, RPL14, FTH1, ACSF3, DEPDC7, PCDH19, ZNF343, STAG3L3, DIS3L2,
MFAP3, SLC9A6, UBOX5, CHCHD1, RNF7, ZNF594, MALT1, LSM10, SNRPB2, UTP25, DDX24, ZSCAN21, SNRK, ACTR6, ZNF747, CYB561D1, DARS2, DGUOK, HMGXB4, GABARAPL2, MPI, ZNF92, PEX26, OXNAD1, IFT70A,
DUS2, STARD3NL, CCDC127, SLC35A3, FBXO46, DHDDS, AP1AR, IP6K2, SMG1, HES7, SAFB2, LOC284080, KDM3B, ZNF35, TOR1B, JPX, NISCH, MRPL39, NSUN6, HMGXB3, MRPL35, WDR89, VPS53, HMGCL, DPAGT1,
DNAJC25-GNG10, SDHAP3, NCLN, DIAPH2, TRIM45, COPS6, FLJ40852, LINC01587, PIGX, TRIT1, NCSTN, GPS1, LOC255512, DOLK, DPP9, ERCC2, RGPD5, MELK, UVSSA, NAGPA, TOB2P1, ZBTB49, ZFAND6, SKP2, SMYD3,
SGTA, RNF115, FITM2, GSPT2, TMEM161B, PNRC2, GID4, ZNF780B, POP5, SNX6, PARP4, ARMC1, SUCLG2, CCDC136, ALG6, ALDH3A2, SCAP, POLR1F, SPICE1, N4BP1, UBE2Q2P2, FCF1, SEC62, PEPD, ACSL3,
KCTD18, POGLUT1, YBEY, GET1, BCAM, HNRNPH3, CHKB-CPT1B, LOC100131067, CDK2, POGZ, TMEM135, B3GNT2, CDC26, CTNNB1, SMAD4, SNRNP40, CBR1, GTF2A2, MRPS17, COX11, GPN2, GRHPR, ZNF878, CHST3, PML,
EXOC3-AS1, GNAI3, ACO1, MAML3, BCL2L2, SULT1E1, KDM5A, ERCC1, SRP19, SLC25A4, SPAG16, AQR, ALKBH3, GNPDA2, C1GALT1C1, ZNF813, COQ10B, OCRL, TMEM97, STN1, SLC49A4, PIH1D1, SDSL, IFI35, NFKBIA,
NSMCE3, LOC100130581, ELOC, JMJD7, C2orf68, ZC3HC1, SLC22A17, SEC23IP, TRNAU1AP, WDR83, HAUS5, NOL6, VASN, PTTG1, PAWR, TIMP2, POLR2E, RAB18, DNM3, MBIP, NOL8, PGM2, MAP3K13, TRIP4, PSMD11,
RAB7A, AP5M1, CZIB, ERCC3, NSMCE1, ZSCAN12, CERS5, HNRNPA1L2, EARS2, PMM2, TPRKB, FAHD2A, GON4L, PRELID3A, TEX30, SRFBP1, TIMP1, CCDC71, LRIG2, UNC5B, HSD3B7, DHX38, CRYZ, NEURL2, ERICH1,
TMEM115, ULK2, SNX2, ATG4B, CALM1, UTP14A, COA7, FBXO21, FXR2, MARCHF5, APBA3, GTPBP10, HEATR6, MCU, CFAP70, CLEC16A, NOPCHAP1, CHMP5, BNIP3L, KIF11, ADH5, GNAS-AS1, C22orf23, GTF2H2C, ERCC4,
STIMATE, PRAF2, XPR1, ANKRA2, ZNF335, NR1H2, USP39, AMACR, PLK1, POC1A, STX12, TRMT10C, EXOC4, CWF19L1, KIF2A, LAMTOR3, WDFY1, ZFP36, ARMC2, GUSBP4, MTX2, MRFAP1, C19orf25, STOM, MED18,
MRPL52, WDPCP, COG6, PARG, NUS1, CIAO3, PAPOLG, HELQ, METTL25, SPIN3, COX7B, RHBDF2, KIRREL2, ZDHHC3, TSR3, FRS2, PYCR1, HMGA1, YKT6, MRPS24, SYNM, SMS, DFFA, RAD18, STAG3L4,
CIB1, FBXL5, R3HDM4, HAUS3, SOCS4, FAM114A2, PISD, CDC42EP2, C6orf89, TMED9, FNIP1, ZNF484, LAS1L, ABHD11, TMEM65, KPNA6, UGGT2, TADA3, UBAP2, ETFA, FEM1C, H2BC8, ENDOD1, LONP2, RASSF3,
FIGNL1, PRMT2, SZT2, HTT, NPEPPS, TACO1, SPAST, EEPD1, ZNF91, LRWD1, SEC24D, SSB, NOC4L, RPAP1, ATP6V1C1, RHOT2, SUPT3H, PRPF3, SLC19A1, FBXL8, EAF1, RINT1, UCK1, TICAM1, EXO1,
LEPROTL1, AGPS, RNASET2, CHCHD2, KCNG1, CPAP, PSMB7, LOC100506963, MUL1, ZNF45, OSBPL7, WDR5B, CDK7, MFN1, QPRT, ZNF493, TNFAIP6, DDX47, CDC42SE2, SNX4, HIF1AN, AP1B1, GUSBP1, RAB13, IDH2,
MRPL30, PRR13, VTI1A, BLM, LYSMD1, PPID, INPP5J, SIGMAR1, CDAN1, SAT2, DNAJC18, RBM45, REEP6, LOC440600, TTPAL, KDM2A, GLIPR1L2, LNPK, LOC100506844, ZNF26, PSEN1, LOC100499467, CINP, ZDHHC17, MIR4279,
LOC339803, CDC5L, SDHA, GPN3, HINT3, KIF14, ERN1, C9orf78, C1QL4, SBNO2, TSC22D4, URB2, HSPA4L, AK1, NUDT2, TBL1X, RIN3, RLF, SPTLC1, LOC100133957, APOOL, DEPDC1B, BUD23, SC5D, NAF1,
GPAM, RMND1, ZNF781, MOB3A, ATG16L1, PNMA1, TMEM185B, CIMIP2B, SF3B1, YTHDC1, MRPL9, RNF185, PIGG, CDC45, IRAK4, SLC39A11, MAVS, NUP133, CERS6, COPB2, HSD17B10, PUM1, CCDC82, NSUN3, RPAP3,
KCNJ2-AS1, ZNF25, ZNF8, RDM1, CTBP1-DT, ZNF565, SLC60A2, LRRFIP2, H2AC15, EOLA2, HGSNAT, ACTR5, USP46, UROS, ANAPC4, MAN2B2, ZC3H13, PSMC6, CTNND1, TMEM184C, STIMATE-MUSTN1, ZNF621, LETM2, KTN1-AS1, RBM22,
MFSD2A, C1D, NOSIP, MPHOSPH8, MRGBP, LOC100134868, COA6, SERPINE2, CASC3, SNIP1, UQCRC1, COMMD3, S1PR5, PRORSD1P, PDK3, MED7, LOC81691, ALDH1B1, ZNF501, DPM1, JMJD1C, LOC645166, CC2D2B, DLEU1, KDM5C,
TEX22, RBM19, NCKAP5, ERV3-1, PI4KA, EIF4EBP2, RAB1A, LOC729506, TCF12, H2AZ2, CAHM, DNAJC25, POLB, PAFAH1B1, DCAF10, MCMDC2, MOAP1, MRFAP1L1, PDLIM5, GSR, PDE7B, ZNF266, DLL4, SLC2A8, ZNF658,
FZD3, CEBPG, NCKIPSD, LIPT1, SLC25A17, CCNI, TGDS, ERLEC1, PWP1, TTC1, MRPL33, MED31, COG3, LOC100507240, EDC3, NDUFA5, CD46, ATP9B, ERMAP, LOC100505715, WDHD1, ITGB1, BAX, APMAP, ABHD14A,
YIPF1, SLC8B1, CSTPP1, SELENOW, SNRNP27, PMPCB, SAR1B, TOX4, ADPRM, GTF2H2, TRAIP, PRDM4, KHSRP, BFAR, CFAP20DC, CHKB, XPNPEP1, IDI1, MRE11, NUSAP1, TUBD1, POLR2J2, STAG3L1, LHFPL1, SNX19,
LASP1, SNORD18C, MRPL50, CD59, PRDX2, HARS2, ZNF227, PLXNA3, DLGAP5, PCCA, DIAPH3, HDAC3, ZNF880, MFSD1, SGO1, ORC3, TMEM41A, LOC253039, RRM1, DGCR2, LOC100128164, MED15, ZNF14, ZNF229, LOC100130691,
FKTN, SEMA7A, ZNF724, ZNF12, PSPC1, RALGAPA1, GNPTG, UHRF2, C3orf38, MAP3K7, KNL1, ZNF500, LRRIQ3, CDKAL1, NOB1, VTA1, SLC25A23, MIR4707, RAMAC, SPATA7, CBX8, ATP1A1-AS1, COX16, IFT122, DIXDC1,
MRPL47, TMED7-TICAM2, SMARCD1, OSBPL8, RAB9A, TENT2, LOC220729, DTD1, TEX261, SLC35B2, FICD, COPB1, STK17A, PDCD7, PELI2, UVRAG, OXR1, NHERF1, PRIM2, RUSF1, ZNF273, RANBP2, LBH, RSBN1, EIF3I,
TLE4, TBCE, RNF139, ITGA2, KLHL28, LOC144486, TTC38, SUMO1, ZNF23, MARS2, MIMS1, GTF3C5, PRPF39, KHNYN, SRSF11, ABRAXAS2, STK10, CMTR1, NUP93, GK5, SLFN5, SEC22B, PDXK, RTL8A, PILRB,
SYNJ2, UBE2L3, WDR45, FKBP4, MTRR, NPDC1, CSNK1A1, AMZ2P1, CHD8, SPECC1L, SCNM1, DNAAF3, PLEKHM3, ATG14, LOC440288, TOMM22, UTP15, ANKRD34A, AMOTL1, SLC25A15, VPS37C, ZBED8L, DCUN1D1, METTL27, GPCPD1,
NUP50, RAB3D, BOK, DYRK2, SWAP70, ASB1, ZNF626, CSNK1G3, MKNK1, NBPF11, AGL, TTC17, LRCH1, ZNF300, C11ORF48, N4BP2, GLMN, PRPF18, PPIC, PEDS1, ATP6V0E1, TSLIG3B, GCC1, SGO2, MIR1538,
HILPDA, LOC100287765, PLOD1, ADA, UBE2W, ZNF625, FAM13A, LOC100288432, AMZ2, LOC646851, DHX35, FHOD1, GLMP, EBPL, PHF20L1, BIN3, PFKFB3, GCC2, CBY1, FBXL20, GALNT7, REXO4, TCEANC, SSH2, PECR,
MIR484, RIOK2, ARB2A, NUP88, RBM28, SPTY2D1, FKBPL, COMMD8, MRPL58, ZKSCAN4, SCRN3, ZNF562, PAPOLA, ECD, VAC14, WDR76, MICU1, IFT56, LINC01530, CPSF6, H2AC20, ALKBH1, COX6B1, LTO1, CPTP,
LOC642826, FBXL9P, POLR2G, SRP68, TBC1D31, PSMD1, SLC25A37, AGGF1, GON7, TIMM29, CEP83, EXO5, NEXN, RAB12, CCDC32, DYNC2I2, LDAF1, CTTNBP2NL, ZCCHC4, TRAPPC11, MARCHF7, UGGT1, TMEM119, SLC25A40, CHTOP,
ZBTB4, PIK3R4, ZNF765, RABL3, OSBPL11, NUDCD3, TALDO1, ACOT9, RABGAP1, RPP40, ELP4, MXI1, AFF1, NANS, TOMM70, ZCCHC9, MIR3180-5, KIAA0586, MOGS, C9orf85, CDPF1, CITED4, COPE, HIGD2B, SNURF,
KIF9, KCNE4, RINL, TMEM185A, LOC100506866, NID1, WASHC4, PLBD2, NAA38, R3HCC1, RECQL5, VAMP4, BCL2L11, PSMC1, CEBPZ, PPM1G, ZSCAN9, LOC100128252, TRAPPC2, ARPC5, LOC145216, ANO3, TMEM134, ZNF326, AIP,
ASCC3, LCLAT1, CPEB3, ZNHIT6, VPS33A, ZNF430, HES6, FAM234B, CIRSR, ZBTB48, NEK9, DCP1A, RFESD, HARS1, CRISPLD2, HAT1, C3orf62, IGF2BP2, HEATR1, C1orf35, CCDC6, ELMO3, AKAP17A, ULBP3, ZNF354A,
CHPF2, PRMT5, SNAPC3, TPK1, FHIT, KANSL2, ACADSB, BAIAP3, SLX4, AKIRIN1, WFS1, EIF3CL, SEC22A, FAM3C, PTPN18, INTS8, TESMIN, FAM149B1, HSF2, ARL4D, SLC43A2, EIF4G3, TFIP11, AFG2B, ZNF426,
CTSD, DCAF17, NOX5, ATR, LYAR, DFFB, TTC27, CWF19L2, METTL6, WNK3, HCCS, UBL5, IQCB1, HACE1, ZNF875, EEF2K, ZBED11, OLA1, TSNAX, GNAI2, POLR2F, CREB3L1, EPHX1, NLE1, MIR4470,
SENP5, RPAP2, LOC100506994, GPX7, FASTKD5, CCDC9, PTPN9, CDK5RAP3, XRN1, GPSM2, SNX1, DCAF5, MOCS2, MTRF1, GPATCH11, EMC3, AREL1, RCL1, TOP1MT, TBC1D13, LOC100507634, ZNF211, CRYBB2P1, SPTSSA, FAM227B,
NPHP3-AS1, RFT1, KRR1, ZNF786, LEO1, ZNF684, ABHD13, WASF1, MRPS31, UBR1, TRIM5, ABHD14A-ACY1, NAGA, SLC25A16, DNAJC30, ZSCAN32, CDKN2B, NDE1, EIF2A, DHX57, CEP78, ATAD1, MZT1, GARRE1, RPS19BP1,
RIOK1, WASHC2A, PIGC, MYLIP, MGC72080, TRIM62, EXOSC7, TRAPPC2L, LRRC58, RPS6KB2, NDUFB6, RTL8C, SLIRP, ZBTB17, HNRNPH2, C4orf46, RALGPS2, AGO1, MINDY3, HMGN5, IL10RB, TPX2, C7orf25, PPP2R2A, MED23,
PLRG1, DGCR6, FGFR3, ATG4D, ZNF586, IDUA, FAM168B, FEM1A, MINDY2, EIF3D, ARHGEF18, FBXL3, ZNF264, WDR31, KPNA3, ARHGAP18, DSCC1, PDCL3, UQCC6, RIDA, GPATCH3, SCAMP2, ETNK1, DNAJC19, EZR,
BBS4, METTL14, LMBR1L, ZNF445, PPP6C, GMPS, ITFG1, HSP90AA1, FPGT-TNNI3K, ZNF271P, CREM, LOC100506930, TMEM14A, PIAS2, NANP, OSBP, ESYT2, NSUN5P1, ACP2, MPHOSPH6, NBAS, TMEM41B, DUSP18, PITPNA, ALKBH4,
TMED7, AK2, CDADC1, KDELR2, MCRIP2, PIGT, CROCC, TP53I13, TAF1A, NDUFV1, KLHL18, SDHB, LIN7C, COMMD3-BMI1, FAM241A, FASTKD3, NOM1, ZNF788P, RHEB, CSTF3, COA1, EMC2, SMOX, SKIC8, CDK5RAP2,
ADPGK
